Organism: Homo sapiens
Source: Probes & Drugs

Targets (6):
- DPP4 (dipeptidyl peptidase 4): inhibitor, modulator; biochemical pActivity 9.43; drug target
- DPP8 (dipeptidyl peptidase 8): inhibitor; biochemical pActivity 6.59; cellular pActivity 6.58
- DPP9 (dipeptidyl peptidase 9): inhibitor; biochemical pActivity 6.27; cellular pActivity 6.27
- HRH1 (histamine receptor H1): biochemical pActivity 5.28
- KCNH2 (potassium voltage-gated channel subfamily H member 2): biochemical pActivity 4.71
- PTGS2 (prostaglandin-endoperoxide synthase 2): biochemical pActivity 4.68

Compound: TENELIGLIPTIN
